Organism: Sus scrofa
Source: Gene Ontology annotations
Aspect: molecular function
Evidence codes: IBA biological aspect of ancestor; IEA electronic annotation

Genes annotated directly (2):
- PIK3AP1 (phosphoinositide-3-kinase adaptor protein 1): enables, IBA; IEA
- PTPN13 (protein tyrosine phosphatase non-receptor type 13): enables, IBA; IEA

Genes annotated directly: enables, IEA (7):
FBXL2 CD2AP SACK1B PIK3R1 SACK1A PIK3R2 DAB2IP

GO term: phosphatidylinositol 3-kinase regulatory subunit binding
Binding to a regulatory subunit of phosphatidylinositol 3-kinase. The regulatory subunit associates with the catalytic subunit to regulate both its activity and subcellular location.
Identifier: GO:0036312
Synonyms: PI3K regulatory subunit binding
Parent terms: is a phosphatidylinositol 3-kinase binding
